# stomach

Organism: Homo sapiens
Source: Harmonizome dataset TISSUES Experimental Tissue Protein Expression Evidence Scores
Set type: tissue
Association: protein-tissue associations by integrating evidence from experimental studies
Measurement: association by data aggregation

A dilatation of the alimentary canal of a vertebrate communicating anteriorly with the esophagus and posteriorly with the duodenum. (BRENDA Tissue and Enzyme Source Ontology, BTO_0001307)

Genes (849):
EIF4A2, AGR2, SEC23IP, PPIA, HSPA8, ASAH1, HSP90AA1, PEDS1, HLA-DQA1, KPNA2, IGHV1-69, ATP4B, ATP4A, RNF213, RBM12, RPS4X, RPS6, UBC, UBB, CLDN4, P4HB, RPSA, ACTB, IGLC1, VIM,
RPS2, RPS3, LYZ, HLA-C, RPL7A, RPL41, EPS8L3, ACTG1, PGC, EEF1G, NPM1, RPL9, HDAC1, RPL4, RPL5, RPL3, TUBB, IGHG1, FTH1, RACK1, B2M, PSAP, GNAS, KRT8, GAPDH,
RPL10, ATP5F1A, H3-3A, NONO, TMSB4X, PGA4, PGA3, CD74, TXNIP, IGFBP4, PABPC1, RPS3A, EIF4A1, EIF3L, HLA-A, EEF1A1, PTGFRN, RPL13A, GKN1, LRRC75A, ANXA2, HLA-B, LIPF, LDHA, CFL1,
LCMT2, PHF11, ALDH1A1, TUBA1C, ENO1, NUCKS1, TUBA1B, RPL10A, TPT1, RPS11, APLP2, LRRC37B, PKM, OGA, ACTA2, REG3A, REG1A, NCOA1, CD24, RFPL4A, PLP2, IGHA1, PYCR1, PTMAP7, PDCL3,
RPL18, MARCKS, RPL13, CLIC1, FN1, RPL19, H3-3B, EEF2, LMNA, HMGB1, IGFBP3, NSF, ARHGDIA, MT2A, FLNA, NUCLEOLIN, A2M, SLC35B2, SPARC, SPINT2, MAT2A, EIF1, S100A6, PFN1, BCAP31,
MYH11, UQCRC2, CHIA, UBE2I, SPDYE3, FHL1, SERP1, SRSF2, ANXA1, PI4KAP2, AHNAK, DDX17, RPL17, RPL37, CD99, CSDE1, CANX, COL1A1, ARAP2, REG4, CSRP1, QSOX1, LRFN4, CD44, GAST,
EIF3D, DDX5, RPS18, WARS1, RPL31, APOL1, TOMM20, RPS16, INHBB, CBLIF, ARMH4, RPS10, HLA-E, SMARCA5, GRN, CKB, SLC5A6, JCHAIN, LCE1D, DES, SKAP2, MIR1244-1, HSP90B1, UHMK1, LGALS3BP,
HLA-DRB1, RPL15, ATP5F1B, BTF3, ATP1A1, HSP90AB1, HDLBP, HSPB1, RHOA, STK40, FUS, KRT18, KRT19, SLC40A1, ATP5F1D, IFITM2, LUM, RPL23A, CHCHD2, NACA, MUCL3, RPS5, CTSD, RPS9, RPS8,
TPI1, HSPD1, HNRNPA1, MESD, UBA52, RPL28, CSE1L, SLC25A6, YWHAE, SERPING1, TSC22D1, TSPAN8, CA9, RPS4Y1, TM4SF1, RRM2, PPIB, FOXC1, PGAM1, TMSB4XP4, CNBP, ZBTB45, YBX1, WTAP, EZR,
FTL, ATP1B1, RPLP0, GBX2, RPL18A, CLDN18, HMGA1, RPL12, ATP5F1C, TAGLN, CALM2, ALDOA, CCT7, CCT3, RPL26, H1-4, RPL21, TFF1, TFF2, DCN, COL3A1, NFYC, MT-ATP8, CCN2, ALDH3A1,
MUC5B, STX17, CST3, GPI, KCNE2, GKN2, RPS28, RPL7, RPS20, IGKV1-5, TPM1, SLC3A2, EIF4G2, DDX41, LTF, WDR45, HSPA1A, IDH2, ID1, TP53I13, ACTG2, OAZ1, PGK1, EEF1D, RPL8,
COX6A1, HNRNPC, RPL6, TMBIM6, TACC2, RPS27A, NDUFV1, EPCAM, DNASE1L1, GSN, NOP53, ATF4, PDIA3, RPS15A, MUC6, LCN2, SPARCL1, MUC1, RPL32, CCKAR, SRSF5, LDHB, ABCF1, ZNF207, SRSF6,
COQ8A, ELF3, CD14, NPPC, QARS, RPLP2, XPNPEP1, ATP6V0E1, UQCRC1, KDELR2, KSR1, COX4I1, C6orf58, RPLP1, IFITM3, TUFM, NDRG1, GHRL, CLPTM1, CUTA, SARAF, CD164, CDH1, PDLIM3, SPMIP2,
SRP14, MDH2, SOX4, TXNDC5, CAPNS1, ST13, SLC25A3, PDIA4, GLUD2, NOXO1, KDELR1, RAMAC, ST14, TMT1A, IER5, NANOS1, SLIRP, ENAH, N4BP1, CLU, PTMS, CHAMP1, TRAP1, PDZD9, RAD23A,
JUNB, AKR1C3, SPINK1, GCDH, MALL, MAL2, CD9, ABCC4, GOLGA4, AZGP1, LASP1, SQSTM1, SRSF3, GABARAPL3, HAL, RBMS1, COX8A, PTK2B, TUBA4A, PCCB, SLC7A11, GPX1, GATA4, TAF10, VSIG2,
VSIG1, SLC60A1, BHLHE41, CYC1, TSPAN3, H2AC21, FGFBP1, ARPC2, PRR4, PSME1, TAGLN2, S100P, PPME1, RRBP1, SERBP1, ELOA, ST3GAL4, MON1A, C3, CAPN8, PPP1CB, PPP1CA, NUCB1, SOCS2, TSPAN1,
DSTN, FMOD, KRT81, DPP7, GOT2, DUSP9, DUSP1, PDS5B, SPCS2, LIN9, MYH9, CAPN9, C1GALT1, FKBP4, GPX2, EIF4B, USP1, CEACAM6, CEACAM5, RPL22, GOLM1, SCP2, HSPA5, HSPA4, HSPA9,
HNRNPDL, RPN1, VASP, SLC25A5, RPS7, VDAC2, TAPBP, RPL29, RPL24, RPL27, RPL23, MYO5B, PIGR, RPS17, RPS15, RPS14, RPS19, RRAGA, C5orf52, LTBP4, MLPH, COX6B1, RAB11A, MRFAP1, IRF9,
DHCR24, PARK7, AP2M1, BBS2, PCBP1, RPS12, RPS13, NHP2, AKAP1, EIF2A, HBA2, FAM3D, SMPDL3A, RPL36A, NDUFS5, NDUFS7, CPNE1, SNRPB, COX7A2, ATP6AP1, RBBP4, TENT4A, COX7C, HMCN2, ARF3,
RPL11, SAT1, SYVN1, ERRFI1, PPP2R1A, MIF, SF3A1, C12orf57, FAU, HNRNPA2B1, PCBP2, HEBP2, PRR13, MARS1, CNOT1, STK24, RPL14, ZNF574, CDK9, ARF1, ARF4, CD46, PSAPL1, CKM, ANXA10,
PTP4A1, PA2G4, ULBP2, IGLJ3, CXCL12, CXCL17, PEPD, ZIC3, SGK1, HLA-DRA, ATP5PB, GPBP1, HOXD1, TPSB2, RPS6KB2, SERINC3, CD59, HNRNPM, HNRNPK, BAIAP2L1, ELAPOR1, ACO2, ITM2C, LAPTM4B, LAPTM4A,
EDF1, EPRS1, PTGES3, ITM2B, MCAM, BPIFB1, TMED4, OS9, RPS25, RPS24, RPS27, RPS26, RABAC1, COX6C, RAB5C, MUC13, RPS23, RPS21, RPS29, CPA2, CKAP5, CKAP2, SSR4, SSR2, KRTCAP2,
WDR1, TMBIM1, MUC17, PRPF8, ME2, ATP5PO, ATP5PD, ATP5ME, ATP5PF, MRPS24, ACADVL, G0S2, KRT10, TM9SF3, CMTM2, LSR, GMDS, MGST3, TMEM59, ATP5IF1, KARS1, ARFGEF2, PDCD4, RNF19B, H2AZ1,
TTLL10, NOL4L, PTTG1IP, CTNNA1, HDAC2, PRKCSH, UBL5, S100A11, ZC3H18, APP, IGFBP2, SPTBN1, KRT7, AKR1B10, PLSCR1, SRRM2, ASAP2, BRD2, SBDS, PRSS8, SERPINA3, CTSH, PAM, DCXR, CALR,
ANAPC2, LGMN, TRMT112, COX5A, GDI2, ARCN1, TLE5, RGS5, HOXA7, HNRNPA0, FBN1, STIP1, SLC38A2, CKMT1B, AKR7A2, TMEM242, ACTN4, SERPINB6, SELENOF, BHLHA15, NPC2, RPL36AL, MSMB, CALM1, VMP1,
CFB, TIAL1, MCL1, ODC1, SERPINB1, KCNA5, XRCC6, SAMD4B, MGP, PCNP, PCNA, GHITM, CFD, SOD1, COPS5, MUC4, UBTF, XBP1, FAM111A, YY1AP1, MAP7, GOLGB1, SST, UGDH, DYNLL1,
SOD2, FOS, RPL37A, DSP, DDX24, DNPEP, COL1A2, EGR1, HNRNPL, RAN, GSTA2, NDE1, TSPYL1, GLUL, CTSZ, CTSE, CTSC, CTSB, STRAP, SYNPO2, YWHAQ, DCTN1, DCTN2, CYP3A5, AMN,
NAA50, RPSA2, PLD3, YWHAB, CTSA, TPM2, MTHFS, PFDN5, ENSA, CDKN1A, LARP6, C1S, SLC44A2, HLA-DRB5, HMGN2, CPSF2, MDM2, TPM4, SHISA5, TNS1, NQO1, CA13, RGPD4, PSCA, CD63,
CYSTM1, IL6ST, ATP5MC3, SURF4, MYLK, MYL9, MYL6, TNFSF4, GABARAP, RBM39, ATP5MC2, KDM5C, RAC1, ZFP36L2, CAP1, ATG101, LGALS4, LGALS1, LGALS3, LGALS9, VCP, PHB1, LILRB5, TRAM1, ALYREF,
FBLN1, RBMX, COA3, RBM3, RBM6, SCAF8, VAMP8, CORO1B, YWHAZ, CHGA, HEXIM1, CNN1, AKR1C1, RPL27A, ATP1B3, TOB1, CCT5, SDCBP, MYD88, RPL34, RPL36, RPL39, RPL38, HPGD, EIF4G1,
PNRC2, PERP, RPL35, RPL30, BSG, EIF5, NDUFA8, COXFA4, IARS1, PPP1R8, CA2, TSC22D3, HERPUD1, CCT6A, NDUFB8, UQCRQ, ZNF66, ALDH2, LAMP1, ATP6V0C, MMUT, H3-4, APRT, OR56B4, SULT1C2,
EIF3C, CD81, TKT, PRKAR1A, RCC2, ANKRD9, ARL6IP1, TICAM2, BRI3, ZBED5, DAZAP2, FGF17, NME2P1, ERP29, PTGDS, NAP1L1, MYL12A, MYL12B, PPDPF, TMSB10, FUT8, ATP5MF, PLXND1, JUN, NOP56,
NAE1, STARD5, MT1A, MT1G, MT1E, STARD10, DMBT1, NDUFB9, SORD, IFI27, PRDX1, PRDX5, CIRBP, EEF1B2, EIF4EBP2, TMEM87A, CSNK2B, FXYD3, RHOB, FGF2, RNASE1, TLN1, TMED10, DHRS7, EIF2S1,
NR2F2, NR2F1, SMTN, COPB1, GREM1, EIF3A, EIF3I, TOMM7, GSTP1, CLPTM1L, CCNI, UBR4, RBM8A, ANXA5, RPL35A, GALNT3, HOXD11, SLC35E3, HNRNPH1, RAB7A, CALD1, CAMK2N2, ALG13, EIF3CL
